Organism: Homo sapiens
Source: Harmonizome dataset GeneRIF Biological Term Annotations
Set type: biological term
Association: gene-biological term associations from literature-supported statements describing functions of genes
Measurement: association by literature curation

Genes (55):
AKT3, AP4E1, APOE, ARFGEF2, ASPM, BRCA1, CASK, CDK5RAP2, CEP135, CHEK1, COX20, CPAP, DEAF1, DYRK1A, EIF2S3, EOMES, FEZF2, FKTN, FOXG1, HMGB3, HNRNPU, HSF4, IGF1R, IGFALS, KIF11,
LIM2, MBD5, MCPH1, MECP2, MRE11, MRTFB, MSMO1, NDE1, PAX6, PITX3, PLK4, PNKP, POMT1, POMT2, PQBP1, SET, SLC25A19, SLC2A1, SNX3, STIL, TAF2, TBX2, TBX4, TRAPPC9, TRMT10A,
TUBB, TWIST1, VRK1, WDR62, ZNF335

Gene set: microcephaly
OMIM mapping confirmed by DO. [SN]. (Human Disease Ontology, DOID_10907)
